Organism: Homo sapiens
Source: Orphanet rare diseases and associated genes

Associated genes (1):
- KCNQ2 (potassium voltage-gated channel subfamily Q member 2): disease-causing germline mutation(s), PMID:23621294 PMID:20437616

Disease: KCNQ2-related developmental and epileptic encephalopathy
KCNQ2-related epileptic encephalopathy is a severe form of neonatal epilepsy that usually manifests in newborns during the first week of life with seizures (that affect alternatively both sides of the body), often accompanied by clonic jerking or more complex motor behavior, as well as signs of encephalopathy such as diffuse hypotonia, limb spasticity, lack of visual fixation and tracking and mild to moderate intellectual deficiency. The severity can range from controlled to intractable seizures and mild/moderate to severe intellectual disability.
Identifier: ORPHA:439218
Parent terms: is a Neurological channelopathy of the central nervous system due to a genetic potassium channel defect; is a Neonatal/infantile-onset epilepsy syndrome; is a Rare syndromic intellectual disability without multiple congenital anomalies/dysmorphic syndrome
